Organism: Mus musculus
Source: Enrichr library Allen Brain Atlas 10x scRNA 2021
Set type: marker genes of a cell type
Resource: https://portal.brain-map.org/

Up-regulated or higher (100):
Atp6v0e, Mmd2, Scd2, Aldh1l1, Ncan, Sdc4, mt-Atp6, Plpp3, mt-Nd4l, Disp3, Fabp5, Scd1, mt-Co1, Prex2, Idi1, Chst2, Tsc22d4, Atp1a2, Ndrg2, Mmut, mt-Co2, Gpc5, Slc27a1, Mt3, Cspg5,
Paqr8, Rcn2, Rgs20, Glul, Tprkb, Ttyh1, Sfxn5, Hmgcs1, Acsl6, Mt2, Bcan, Cpe, Slc4a4, Fxyd1, Pantr1, Dbi, Aldh6a1, mt-Nd3, Scg3, Clu, Gstm1, Gstm5, Igdcc4, Cst3, Adgrg1,
Id4, Fbxo2, Chpt1, Dazap2, Cavin3, Sox9, Igfbp5, Gnai2, Htra1, Prxl2a, mt-Cytb, Lamp2, Tnfrsf19, Prdx1, mt-Nd2, Gna13, Slc1a2, Qki, Ptprz1, Glud1, Gm2a, Elovl5, Phka1, Acsl3, Asrgl1,
Pygb, Sat1, St3gal4, Sparcl1, Tmbim6, Tmem47, Aldoc, Atp1b2, Cd81, mt-Co3, mt-Nd1, mt-Nd4, 2310022B05Rik, Bmpr1a, Lrp4, Rps29, Prdx6, Fads1, Lamp1, Mt1, Rpl41, Il6st, Ckb, Myo6, Cnn3

Down-regulated or lower (656):
1110004F10Rik, 1700030F04Rik, 2900097C17RIK, Aak1, Abhd12, Abi2, Acadl, Acbd5, Acot13, Actg1, Actr1a, Actr2, Actr3, Adgrb1, Adgrl1, Adgrl3, Aff4, Ahcyl2, Ahi1, Akap6, Akr1a1, Aldoa, Anapc16, Ank, Ankrd12,
Anks1b, Anp32a, Ap2b1, Ap3s1, Apba2, Apc, Aplp1, App, Araf, Arb2a, Arf1, Arf3, Arf5, Arglu1, Arhgap21, Arhgap26, Arid1a, Arih1, Arl3, Arl8a, Arl8b, Arpc5l, Arpp19, Ash1l, Asic2,
Astn1, Astn2, Asxl2, Atf4, Atp1b1, Atp2a2, Atp2b1, Atp5f1a, Atp5f1b, Atp5if1, Atp5mc1, Atp5mg, Atp5pb, Atp5pf, Atp6ap1, Atp6v0a1, Atp6v0b, Atp6v0d1, Atp6v1a, Atp6v1f, Atp6v1g1, Atp8a1, Atrn, Atrx, Atxn1,
Atxn7l3b, Auts2, Azin1, B4galt6, Bag1, Bbln, Bclaf1, Bex3, Bmpr2, Bmyc, Bpnt2, Bptf, Brk1, Btbd9, Cab39, Cadps, Calm2, Calm3, Camk2a, Camta1, Caprin1, Capza2, Cask, Cbx1, Cbx5,
Ccdc88a, Ccni, Ccnt2, Cd47, Cdc42, Cdc42bpa, Cdc50a, Cdip1, Cdk17, Cds2, Celf1, Celf4, Cfap46, Cfl1, Chchd10, Chchd3, Chd9, Chmp4b, Chn1, Cisd1, Clasp1, Clasp2, Clcn3, Clcn4, Clip3,
Clk1, Clstn1, Clta, Cltc, Cmpk1, Cnbp, Cntn1, Coa3, Comt, Copa, Cox14, Cox5a, Cox5b, Cox6a1, Cox6b1, Cox7a2, Cox7a2l, Cox7b, Coxfa4, Cplx2, Crebbp, Crk, Csde1, Csmd1, Csnk1a1,
Cspp1, Cstpp1, Cul3, Dab1, Dctn4, Ddx3y, Ddx5, Dennd1a, Dgki, Dlg2, Dnaja1, Dnajb14, Dnajb6, Dnajc5, Dpysl2, Dst, Dync1h1, Dync1i2, Dynll1, Dynll2, Dynlrb1, Dynlt3, Edf1, Eef1g, Eef2,
Efr3a, Efr3b, Ehbp1, Eid1, Eif1ax, Eif1b, Eif3a, Eif3f, Eif3h, Eif4a2, Eif4g1, Eif4g2, Eif4g3, Eif4h, Eif5a, Eif5b, Elob, Eloc, Emc10, Emc6, Emc7, Epha5, Epn1, Eri3, Etnk1,
Exoc4, Fam168a, Fam171b, Fbxo11, Fgf14, Fis1, Fkbp1a, Fkbp8, Fnip1, Fto, Fus, Gabarapl1, Gabarapl2, Gabbr1, Gapvd1, Gatad2b, Gde1, Gdi1, Ghitm, Cycs, GM20388, GM26694, Gm26917, Gm49164, Gm9493,
Gnaq, Gnas, Gnb1, Golm2, Gpatch8, Gphn, Gpx4, Gramd1b, Gria1, Gria2, Grid2, Grik2, Gsk3b, Gtf2h5, Guk1, H2az1, H3f3b, Hdgf, Herc1, Higd1a, Hint1, Hivep3, Hnrnpa0, Hnrnpa1, Hnrnpa3,
Hnrnpc, Hnrnpk, Hnrnpu, Hp1bp3, Hsbp1, Hsp90aa1, Hsp90ab1, Hspa4l, Hspa8, Hspe1, Ids, Il1rapl1, Impact, Itfg1, Bri3, Jmjd1c, Jtb, Kalrn, Kansl1, Kcna2, Kcnip4, Kcnj3, Kcnma1, Kcnq1ot1, Kcnq3,
Khdrbs3, Kidins220, Kif1a, Kif1b, Kif21a, Kif5a, Kifap3, Klc1, Klf9, Klhl9, Kmt2e, Lamtor2, Lamtor5, Lgi1, Lmbrd1, Lncpint, Lnpep, Lrrc4b, Luc7l2, Luc7l3, Macrod2, Magi1, Manf, Map1lc3a, Map2,
Map4, Mapk1, Mapk10, Mapre2, Mapt, Mark3, Mast4, Mat2a, Matr3, Mbd3, Mbd5, Mbnl1, Mbnl2, Mbtd1, Mcrip1, Mdga2, Mdh1, Med28, Meg3, Mettl9, Mff, Mib1, Mien1, Mif, Mir9-2hg,
Mkln1, Mlf2, Pfn2, Mrfap1, Mrpl30, Mrps24, Mtcl1, Mtdh, Mtln, Mtpn, Mycbp2, Myl6, N4bp2l2, Naca, Nap1l5, Nav2, Nbea, Ncald, Ncam1, Ncbp2as2, Ncdn, Nckap1, Ncoa1, Ncoa2, Ncor1,
Ndufa10, Ndufa11, Ndufa5, Ndufa6, Ndufa8, Ndufb10, Ndufb3, Ndufb9, Ndufv3, Nedd4, Nedd8, Negr1, Nf1, Nfat5, Nipbl, Nisch, Nkain2, Nlgn3, Nlrc4, Nol4, Nono, Nop10, Npdc1, Npepps, Cnp,
Nptn, Nrcam, Nrg1, Nrxn3, Nsd1, Nsf, Nucks1, Nudt19, Nudt3, Oaz1, Oaz2, Ociad1, Ocrl, Ogdh, Ogt, Oip5os1, Olfm1, Opcml, Orc5, Oxr1, Pafah1b1, Paip2, Pam, Pcbp2, Pcmtd1,
Pcnp, Pcsk1n, Pdcd4, Pde4b, Pde4d, Pebp1, Pfdn1, Pfdn2, Pfdn5, Pgam1, Pgk1, Phactr1, Phactr3, Phf20l1, Phip, Pias1, Pigyl, Pik3ca, Pja2, Pkig, Pkp4, Plcb1, Plekhb2, Pnisr, Polr1d,
Polr2m, Pomp, Ppm1a, Ppm1b, Ppp1ca, Ppp1cb, Ppp1r12a, Ppp1r2, Ppp1r9a, Ppp2ca, Ppp2r1a, Ppp2r2b, Ppp2r5c, Ppp3ca, Prdx5, Prkacb, Prkar1a, Prkcb, Prkce, Prkn, Prpf4b, Prrc2b, Prrc2c, Psip1, Psmb1,
Ptges3, Ptk2, Ptms, Ptp4a2, Ptprd, Ptprs, Pum1, Pum2, Pura, Purb, R3hdm1, R3hdm2, Rab11b, Rab14, Rab1a, Rab2a, Rab39a, Rab6a, Rab7, Rabep1, Rabgap1l, Ranbp1, Rbbp6, Rbfox1, Rbm25,
Rbm26, Rbm39, Rbx1, Reep5, Rere, Rex1bd, Rgs7, Rheb, Rnf10, Rnf11, Rnf187, Rnf7, Rock1, Rpl17, Rpl22l1, Rpl24, Rpl3, Rpl34, Rpl4, Rpl5, Rpl6, Rprd1a, Rps18, Rps18-ps5, Rps26,
Rps3a1, Rps6, Rps7, Rpsa, Rsf1, Rsrp1, Rtn1, Rtn3, Rtn4, Sbf2, Scamp1, Scaper, Scg5, Scoc, Sec62, Sel1l, Selenok, Selenot, Sem1, Septin7, Septin8, Serbp1, Serinc1, Set, Setd5,
Sfpq, Sgip1, Sh3bgrl3, Shank1, Skp1, Slc22a17, Slc25a23, Slc25a3, Slc25a4, Sltm, Smarca2, Smarcc2, Smdt1, Smim10l1, Smim7, Snap25, Snhg11, Snrnp70, Snu13, Snx27, Snx3, Son, Sorbs1, Sorbs2, Sorcs1,
Sorl1, Spaca7b, Spag9, Spop, Sptan1, Sptbn1, Add1, Srp14, Srp9, Srpk2, Srrm2, Srsf1, Srsf3, Srsf5, Ss18l2, Ssbp2, St13, Stag1, Strbp, Strn3, Sub1, Sumo1, Swi5, Sybu, Syne1,
Syt1, Syt11, Taf1c, Tanc2, Taok1, Tecr, Tgoln1, Thra, Thrb, Thy1, Timm13, Timm8b, Timp2, Tjp1, Tle5, Tma7, Tmcc1, Tmem234, Tmod2, Tnik, Tnks2, Tnr, Tnrc6b, Tom1l2, Tomm5,
Top1, Tpi1, Tra2a, Trim2, Trim44, Trip12, Tsc22d1, Tsn, Ttc14, Ttc3, Tuba1b, Tuba4a, Txn2, Ubb, Ube2d2a, Ube2d3, Ube2e1, Ube2e2, Ube2k, Ube2r2, Ube3a, Ubl3, Ubl5, Ubn2, Ubqln1,
Ubqln2, Ubr5, Ubxn4, Uqcc2, Uqcrfs1, Uqcrq, Usp34, Usp50, Usp9x, Vamp2, Vdac1, Vps35, Vti1a, Vti1b, Wbp2, Ypel3, Ywhab, Ywhag, Ywhah, Ywhaq, Ywhaz, Zcchc18, Zfp148, Zfp207, Zfp706,
Zfr, Zmat2, Zmynd11, Zmynd8, Zranb2, Zwint

Gene list: Mouse 358 Astro
